Organism: Homo sapiens
Source: Human Protein Atlas

Genes (64):
- WNT2B (Wnt family member 2B)
- CYP4X1 (cytochrome P450 family 4 subfamily X member 1)
- TCEA3 (transcription elongation factor A3)
- IGFN1 (immunoglobulin like and fibronectin type III domain containing 1)
- PTCH2 (patched 2)
- SRSF5 (serine and arginine rich splicing factor 5)
- RAVER2 (ribonucleoprotein, PTB binding 2)
- CYS1 (cystin 1)
- SLC6A11 (solute carrier family 6 member 11)
- CA14 (carbonic anhydrase 14)
- TSHZ1 (teashirt zinc finger homeobox 1)
- COL15A1 (collagen type XV alpha 1 chain)
- CBLN4 (cerebellin 4 precursor)
- ABTB3 (ankyrin repeat and BTB domain containing 3)
- VCAN (versican)
- KANK4 (KN motif and ankyrin repeat domains 4)
- TAGAP (T cell activation RhoGTPase activating protein)
- MKX (mohawk homeobox)
- CREB3L2 (cAMP responsive element binding protein 3 like 2)
- ANTXR1 (ANTXR cell adhesion molecule 1)
- THSD4 (thrombospondin type 1 domain containing 4)
- LAMC3 (laminin subunit gamma 3)
- NRIP2 (nuclear receptor interacting protein 2)
- COL14A1 (collagen type XIV alpha 1 chain)
- TET1 (tet methylcytosine dioxygenase 1)
- TMEM119 (transmembrane protein 119)
- PDE5A (phosphodiesterase 5A)
- CCN4 (cellular communication network factor 4)
- OLFML1 (olfactomedin like 1)
- ITGA9 (integrin subunit alpha 9)
- NR3C1 (nuclear receptor subfamily 3 group C member 1)
- CACNA1D (calcium voltage-gated channel subunit alpha1 D)
- PTCH1 (patched 1)
- SLC6A1 (solute carrier family 6 member 1)
- MYOZ3 (myozenin 3)
- OGN (osteoglycin)
- NALCN (sodium leak channel, non-selective)
- LSAMP (limbic system associated membrane protein)
- LAMA4 (laminin subunit alpha 4)
- PODNL1 (podocan like 1)
- ENPP6 (ectonucleotide pyrophosphatase/phosphodiesterase 6)
- IFI44L (interferon induced protein 44 like)
- SGCD (sarcoglycan delta)
- EDNRA (endothelin receptor type A)
- MFAP4 (microfibril associated protein 4)
- ZNF519 (zinc finger protein 519)
- AKR1C2 (aldo-keto reductase family 1 member C2)
- GLI1 (GLI family zinc finger 1)
- RCAN2 (regulator of calcineurin 2)
- MATN2 (matrilin 2)
- GUCY1A2 (guanylate cyclase 1 soluble subunit alpha 2)
- SSC5D (scavenger receptor cysteine rich family member with 5 domains)
- EFS (embryonal Fyn-associated substrate)
- PCP4L1 (Purkinje cell protein 4 like 1)
- WFDC1 (WAP four-disulfide core domain 1)
- GALM (galactose mutarotase)
- PLEKHG5 (pleckstrin homology and RhoGEF domain containing G5)
- CDH11 (cadherin 11)
- CAP2 (cyclase associated actin cytoskeleton regulatory protein 2)
- SYTL5 (synaptotagmin like 5)
- TRMT13 (tRNA methyltransferase 13)
- NLGN3 (neuroligin 3)
- HSPA12A (heat shock protein family A (Hsp70) member 12A)
- KLHDC8A (kelch domain containing 8A)

Gene class: Testis - Peritubular cells (cell type enriched in tissue)
